Organism: Homo sapiens
Source: DSigDB
Evidence: PubChem bioassay activity

Targets (24):
- ABCB1 (ATP binding cassette subfamily B member 1)
- NR2F2 (nuclear receptor subfamily 2 group F member 2)
- TSHR (thyroid stimulating hormone receptor)
- STK33 (serine/threonine kinase 33)
- HIF1A (hypoxia inducible factor 1 subunit alpha)
- PAX8 (paired box 8): AC50_uM 1.38 uM
- CFTR (CF transmembrane conductance regulator)
- GALR3 (galanin receptor 3)
- NCOA3 (nuclear receptor coactivator 3)
- HTR5A (5-hydroxytryptamine receptor 5A)
- GLP1R (glucagon like peptide 1 receptor): Potency 0.5012 uM
- NFE2L2 (NFE2 like bZIP transcription factor 2): Potency 0.206 uM; Potency 0.2593 uM
- IDH1 (isocitrate dehydrogenase (NADP(+)) 1): Potency 0.5174 uM
- MC4R (melanocortin 4 receptor)
- MDM2 (MDM2 proto-oncogene)
- NCOA1 (nuclear receptor coactivator 1)
- TDP1 (tyrosyl-DNA phosphodiesterase 1): Potency 11.5821 uM
- MITF (melanocyte inducing transcription factor)
- OPRM1 (opioid receptor mu 1)
- NR5A2 (nuclear receptor subfamily 5 group A member 2)
- OPRD1 (opioid receptor delta 1)
- NR5A1 (nuclear receptor subfamily 5 group A member 1)
- EPAS1 (endothelial PAS domain protein 1)
- MDM4 (MDM4 regulator of p53)

Compound: Digitoxigenin
